Transcription factor: ZGLP1 (zinc finger GATA like protein 1)
Species: Homo sapiens
Database: ChEA3 tissue library, fibroblast
Content: genes co-expressed with the factor in samples of this tissue

Co-expressed genes (300):
OR51E2, MARCKSL1P2, ARGFXP1, H4C1, AZU1, ZNF781, U91328.2, ODAD1, SHF, KY, GTF2IRD2, CD6, NCKAP1L, ARGFX, H2BC3, H2BC2P, GPR137C, LGR6, ANKRD30B, TUBD1, KIR2DL2, PCDHGB8P, ATP5PD, AC098614.2, AC011515.2,
ISCA1, NPHP1, VENTX, ZFR2, TTI2, TMEM120B, ZNF90P3, ACSF2, KLHL2, H4C13, EFCAB12, ATG16L2, H2AC12, OSBPL10, GPR4, AC002314.4, C20orf144, TSPAN10, DDX25, ST8SIA1, H2BC20P, KIAA0586, E2F3P2, H2AC7, PTCH2,
RTCA, TOR3A, PLCD4, H4C9, SLC1A6, NPAP1P3, CDY3P, AMT, DACT3, NOX5, RBMY2EP, S1PR3, DAGLB, CTD-2369P2.10, SGSM2, H3P4, SLC28A2, H4C2, H4C16, SPATA32, DPP9, ZNF500, PRMT7, SLC24A4, OR2T2,
CCDC24, NEK4, DDX19A, YEATS2, MRPS17P1, WDR31, CCL16, H3C13, TSPY6P, SEC22A, OR51F2, FAM197Y4, SULT1C2, RAB37, OR2B11, ZNF3, ADGRD2, ZNF835, H4C11, RP11-285M22.2, XYLT2, SIAE, H4C8, LNX2, PRNT,
KRT71, POMZP3, ZNF623, GTF3C5, DUX4L45, RP11-358N4.3, BAGE2, H2AC4, RP11-1217F2.9, D2HGDH, H2BC11, PLA2G4D, DEFB4A, H4C15, H2AC15, RP11-497H16.5, CICP9, CHAF1B, LAIR1, TMEM235, GRAMD4P5, RIMBP3, ZNF277, OR2Q1P, H4C5,
MAP3K11, REXO1L11P, OR10H2, SPIB, DNAL1, AC111200.2, TMEM130, PRDM12, HS3ST2, MAPK12, SSTR4, LCE1C, ERVW-2, GREB1, PPP1R1AP2, KCNMB4, BRIX1, NUGGC, VN1R4, KRTAP12-3, INMT, KRTAP10-2, LASP1NB, RP11-231P20.6, CAPZA3,
DAND5, ZSCAN5A, LCE3E, OR9Q2, RP11-26H16.4, H4C12, FKRP, NGRN, TSPY2, CDY19P, PRELID1P2, H2AC21, CICP1, INTS10, VTI1A, RP11-572H4.1, RP11-515C16.1, ZNF638, PGPEP1, CUBNP3, RP11-483E23.2, AC090283.3, TMEM107, MTCYBP24, H4C6,
NUP210P1, TMEM248P1, ANGPT2, TCF7L1, GNPTAB, F9, RP11-301G19.2, OR13C1P, RP11-62G11.1, LORICRIN, SLC11A1, ALDH8A1, H2BC17, BLTP3A, GSG1L2, AC018865.5, AL354828.1, ENPP7P8, TRBV12-2, SLC16A10, NDRG3, EPHA3, CDC5L, OR13C9, VPS50,
OR10J8P, REG3G, OR4F16, OR4F29, FMO8P, EHMT1, ZSCAN31, H4C4, AKIP1, PTCH1, SAMD13, C5AR2, SPAG7, HEMK1, REXO1L9P, TRBV5-5, OR7E1P, RP11-403B2.3, OR6C7P, RP4-738P15.4, OR1D3P, GPR31, DEF8, ZNF556, FAM90A23,
CPA1, SLC25A1P3, RP11-153F5.3, PRR20A, PRR20B, PRR20D, PRR20E, ADGRF1, ELAPOR1, PPY2P, KIR2DS4, ABC12-47964100C23.1, ZAR1L, RP11-473P24.2, ADGRF5P2, NDUFS7, ANKRD13D, ODAPH, H3C12, ICA1L, ACOXL, UAP1L1, BNIP3P34, BRAT1, MIGA1,
OR7E41P, TEDDM1, MROH8, H2BC15, TXK, BARHL1, DBP, AC135999.2, AL358852.1, PYCR2, H2BC10, BRF1, CUBNP1, AQP7P2, RP11-47A17.2, SYT13, RP11-793H4.1, H2AC2P, KRTAP10-6, H2BC27P, CTD-3020H12.3, HLCS, SDR42E2, FOXR2, MICA,
AC009947.5, CTD-2335L22.6, USP17L13, H2BC7, RP11-5P18.11, HMOX2, FAM27E2, RP11-814M22.2, IGLVI-56, H4C14, NPIPB6, WDR95P, H2AC8, MARK2P12, AC023274.4, IGSF6, RP11-388E23.4, OR5AK1P, RP11-354K4.1, CPT2, DHX34, CDY10P, AC016696.1, OR8B4, CTD-2351A8.1
